# response to L-glutamate

Organism: Rattus norvegicus
Source: Gene Ontology annotations
Aspect: biological process
Evidence codes: IDA direct assay; IEP expression pattern; ISO sequence orthology

Any process that results in a change in state or activity of a cell or an organism (in terms of movement, secretion, enzyme production, gene expression, etc.) as a result of an L-glutamate stimulus.

Genes annotated directly (18):
- Sorbs1 (sorbin and SH3 domain containing 1): involved in, IEP PMID:14525909
- Ghsr (growth hormone secretagogue receptor): involved in, IEP PMID:10718930
- Igf1r (insulin-like growth factor 1 receptor): involved in, IDA PMID:18981172
- Gsk3b (glycogen synthase kinase 3 beta): involved in, IEP PMID:18445133
- Tnf (tumor necrosis factor): involved in, IDA PMID:15713255
- Ufl1 (Ufm1-specific ligase 1): acts upstream of or within, ISO
- Creb1 (cAMP responsive element binding protein 1): involved in, IEP PMID:19365572
- Hpca (hippocalcin): involved in, IEP PMID:20704590
- Bdnf (brain-derived neurotrophic factor): involved in, IEP PMID:12654519
- Gabrb3 (gamma-aminobutyric acid type A receptor subunit beta 3): acts upstream of or within, ISO
- Pcna (proliferating cell nuclear antigen): involved in, IEP PMID:12917765
- Hcn1 (hyperpolarization-activated cyclic nucleotide-gated potassium channel 1): involved in, IEP PMID:20215108
- Tuba1a (tubulin, alpha 1A): involved in, ISO
- Kcnb1 (potassium voltage-gated channel subfamily B member 1): involved in, IEP PMID:24355600
- Tmbim6 (transmembrane BAX inhibitor motif containing 6): involved in, ISO
- Aifm1 (apoptosis inducing factor, mitochondria associated 1): involved in, IEP PMID:16776830
- Taf9 (TATA-box binding protein associated factor 9): involved in, IEP PMID:15066269
- Abcb1a (ATP binding cassette subfamily B member 1A): involved in, IEP PMID:15234189

Further genes annotated to more specific terms (21):
- Prkn (parkin RBR E3 ubiquitin protein ligase)
- Bcl2 (BCL2, apoptosis regulator)
- Amigo1 (adhesion molecule with Ig like domain 1)
- Opa1 (OPA1, mitochondrial dynamin like GTPase)
- Fmr1 (fragile X messenger ribonucleoprotein 1)
- Mfn2 (mitofusin 2)
- Cttn (cortactin)
- Shh (sonic hedgehog signaling molecule)
- Fyn (FYN proto-oncogene, Src family tyrosine kinase)
- Nrg1 (neuregulin 1)
- Homer1 (homer scaffold protein 1)
- Grin2d (glutamate ionotropic receptor NMDA type subunit 2D)
- Gria1 (glutamate ionotropic receptor AMPA type subunit 1)
- Lmnb1 (lamin B1)
- Bcl11a (BCL11 transcription factor A)
- Homer3 (homer scaffold protein 3)
- Homer2 (homer scaffold protein 2)
- Pcp4 (Purkinje cell protein 4)
- Erbb4 (erb-b2 receptor tyrosine kinase 4)
- Baiap2 (BAR/IMD domain containing adaptor protein 2)
- Optn (optineurin)

Identifier: GO:1902065
Parent terms: is a response to amino acid; is a response to nitrogen compound; is a response to oxygen-containing compound
Child terms with annotated genes: cellular response to L-glutamate (23)
